Gene list: slc25a20
Organism: Homo sapiens
Source: Harmonizome dataset GeneRIF Biological Term Annotations
Set type: biological term
Association: gene-biological term associations from literature-supported statements describing functions of genes
Measurement: association by literature curation
solute carrier family 25 (carnitine/acylcarnitine translocase), member 20. This gene product is one of several closely related mitochondrial-membrane carrier proteins that shuttle substrates between cytosol and the intramitochondrial matrix space. This protein mediates the transport of acylcarnitines into mitochondrial matrix for their oxidation by the mitochondrial fatty acid-oxidation pathway. Mutations in this gene are associated with carnitine-acylcarnitine translocase deficiency, which can cause a variety of pathological conditions such as hypoglycemia, cardiac arrest, hepatomegaly, hepatic dysfunction and muscle weakness, and is usually lethal in new born and infants. [provided by RefSeq, Jul 2008] (NCBI Entrez Gene Database, 788)

Genes (2):
- PPARA (peroxisome proliferator activated receptor alpha)
- SLC25A20 (solute carrier family 25 member 20)
